Gene list: fused joints
Species: Mus musculus (genes given as human orthologs)
Database: Harmonizome dataset MPO Gene-Phenotype Associations
Description: partial or complete absence of a functional articulation point of two or more bones (Mammalian Phenotype Ontology, MP_0003189)
Link: http://www.informatics.jax.org/searches/Phat.cgi?id=MP:0003189
Set type: phenotype
Association: gene-phenotype associations from phenotyping studies of knockout mice
Measurement: association by various assays depending on phenotype

Genes (103):
- ACVR1 (activin A receptor type 1)
- ANKH (ANKH inorganic pyrophosphate transport regulator)
- ANKRD13A (ankyrin repeat domain 13A)
- ARID4A (AT-rich interaction domain 4A)
- ARPC2 (actin related protein 2/3 complex subunit 2)
- ASXL1 (ASXL transcriptional regulator 1)
- AXIN1 (axin 1)
- BAG3 (BAG cochaperone 3)
- BMAL1 (basic helix-loop-helix ARNT like 1)
- BMP4 (bone morphogenetic protein 4)
- BMP7 (bone morphogenetic protein 7)
- CACNA1S (calcium voltage-gated channel subunit alpha1 S)
- CDX1 (caudal type homeobox 1)
- CHUK (component of inhibitor of nuclear factor kappa B kinase complex)
- CLU (clusterin)
- CPAP (centrosome assembly and centriole elongation protein)
- DEAF1 (DEAF1 transcription factor)
- DHRS3 (dehydrogenase/reductase 3)
- DLL3 (delta like canonical Notch ligand 3)
- DMRT2 (doublesex and mab-3 related transcription factor 2)
- DNASE1L2 (deoxyribonuclease 1 like 2)
- DNM3OS (DNM3 opposite strand/antisense RNA)
- DSCC1 (DNA replication and sister chromatid cohesion 1)
- EHD1 (EH domain containing 1)
- ENPP1 (ectonucleotide pyrophosphatase/phosphodiesterase 1)
- EYA1 (EYA transcriptional coactivator and phosphatase 1)
- FGF3 (fibroblast growth factor 3)
- FGF9 (fibroblast growth factor 9)
- FGFR2 (fibroblast growth factor receptor 2)
- FKBP8 (FKBP prolyl isomerase 8)
- FLNB (filamin B)
- GDF5 (growth differentiation factor 5)
- GDF6 (growth differentiation factor 6)
- GLI3 (GLI family zinc finger 3)
- GNAI3 (G protein subunit alpha i3)
- HES7 (hes family bHLH transcription factor 7)
- HOXB3 (homeobox B3)
- HOXD1 (homeobox D1)
- HOXD10 (homeobox D10)
- HOXD13 (homeobox D13)
- HOXD3 (homeobox D3)
- HOXD9 (homeobox D9)
- HS2ST1 (heparan sulfate 2-O-sulfotransferase 1)
- HYAL2 (hyaluronidase 2)
- KAT14 (lysine acetyltransferase 14)
- KDM4B (lysine demethylase 4B)
- KMT2A (lysine methyltransferase 2A)
- LFNG (LFNG O-fucosylpeptide 3-beta-N-acetylglucosaminyltransferase)
- LMO4 (LIM domain only 4)
- LRIG1 (leucine rich repeats and immunoglobulin like domains 1)
- LRP6 (LDL receptor related protein 6)
- MBTD1 (mbt domain containing 1)
- MEOX1 (mesenchyme homeobox 1)
- MESP2 (mesoderm posterior bHLH transcription factor 2)
- MLLT3 (MLLT3 super elongation complex subunit)
- MSGN1 (mesogenin 1)
- MYCN (MYCN proto-oncogene, bHLH transcription factor)
- MYF5 (myogenic factor 5)
- MYSM1 (Myb like, SWIRM and MPN domains 1)
- NACC1 (nucleus accumbens associated 1)
- NDC1 (NDC1 transmembrane nucleoporin)
- NOG (noggin)
- NOTO (notochord homeobox)
- NRARP (NOTCH regulated ankyrin repeat protein)
- OSR2 (odd-skipped related transciption factor 2)
- PAX1 (paired box 1)
- PDS5A (PDS5 cohesin associated factor A)
- PHC1 (polyhomeotic homolog 1)
- PHC2 (polyhomeotic homolog 2)
- PHF20 (PHD finger protein 20)
- PLXND1 (plexin D1)
- PPP5C (protein phosphatase 5 catalytic subunit)
- PSEN1 (presenilin 1)
- RAI1 (retinoic acid induced 1)
- RARA (retinoic acid receptor alpha)
- RARB (retinoic acid receptor beta)
- RARG (retinoic acid receptor gamma)
- RLBP1 (retinaldehyde binding protein 1)
- ROR2 (ROR family WNT receptor 2)
- RPL24 (ribosomal protein L24)
- RPL38 (ribosomal protein L38)
- RPS7 (ribosomal protein S7)
- RTF1 (RTF1 homolog, Paf1/RNA polymerase II complex component)
- SCMH1 (Scm polycomb group protein homolog 1)
- SELENON (selenoprotein N)
- SEMA3A (semaphorin 3A)
- SHH (sonic hedgehog signaling molecule)
- SIX1 (SIX homeobox 1)
- SLX4 (SLX4 structure-specific endonuclease subunit)
- SMARCAD1 (SNF2 related chromatin remodeling ATPase with DExD box 1)
- SULF2 (sulfatase 2)
- TACC3 (transforming acidic coiled-coil containing protein 3)
- TBX1 (T-box transcription factor 1)
- TBX6 (T-box transcription factor 6)
- TBXT (T-box transcription factor T)
- TSHZ1 (teashirt zinc finger homeobox 1)
- UNCX (UNC homeobox)
- VANGL2 (VANGL planar cell polarity protein 2)
- WNT5A (Wnt family member 5A)
- WNT9A (Wnt family member 9A)
- XBP1 (X-box binding protein 1)
- ZAP70 (zeta chain of T cell receptor associated protein kinase 70)
- ZIC2 (Zic family zinc finger 2)
